Negative Regulation of Cellular Response to Growth Factor Stimulus (GO:0090288)
Homo sapiens, Enrichr library GO Biological Process 2026

Set type: genes annotated to a Gene Ontology biological process
Resource: http://www.geneontology.org/

Genes (75):
VWC2 MTMR4 SMURF2 AGT NOG TRIM33 SOST SPRY1 VWC2L SPART SMAD6 SPRY2 DAND5 LEMD3 ERFE GPC1 UBE2D3 SHISA2 UBE2D1 SMAD7 GPR155 SKI EMILIN1 HHEX TMEM53
HTRA3 RBPMS2 TNFAIP6 SKIL MMRN1 LRP2 FGF2 WNT1 ADAMTS12 NBL1 IL4 HGS MMRN2 SORL1 SKOR2 CHRDL1 SULF1 CAV1 PTPN1 SOSTDC1 DAB2IP SMURF1 DLX1 SLIT2 SPRY3
CRIM1 GREM1 EPN2 NEDD4 PDCD6 HIPK2 CASK GDF3 CHRDL2 BAMBI FBN1 CREB3L1 ATP2B4 CER1 PPARG SKOR1 SPRY4 FSTL3 AGTR2 THBS1 CADM4 CHRD APLN SULF2 NOTCH1
